# B cell activation involved in immune response

Organism: Homo sapiens
Source: miEAA, miRPathDB GO Biological process mature

microRNAs (7):
- hsa-miR-127-3p
- hsa-miR-503-3p
- hsa-miR-145-5p
- hsa-miR-21-5p
- hsa-miR-187-3p
- hsa-miR-146a-5p
- hsa-miR-6070
